Organism: Danio rerio
Source: Alliance of Genome Resources curated wild-type expression
Aspect: zebrafish anatomy

Genes expressed here (4):
- adarb1a (adenosine deaminase RNA specific B1a): (Larval:Protruding-mouth, RNA in situ) PMID:24818983
- eif3ea (eukaryotic translation initiation factor 3, subunit E, a): (Larval:Day 4, immunohistochemistry) PMID:17895999
- sox9a (SRY-box transcription factor 9a): (Larval:Protruding-mouth, RNA in situ) PMID:30424580
- brpf1 (bromodomain and PHD finger containing, 1): (Larval:Protruding-mouth, RNA in situ) PMID:26500251

Structure: ceratobranchial 4 cartilage
Ceratobranchial cartilage that is bilaterally paired and articulates laterally with epibranchial 4 cartilage or bone.
Identifier: ZFA:0001519
Parent terms: is a ceratobranchial cartilage; part of pharyngeal arch 6 skeleton
